# FOXO6 (forkhead box O6)

Organism: Homo sapiens
Source: ChEA3 tissue library, pancreas
Content: genes co-expressed with the factor in samples of this tissue

Co-expressed genes (300):
ABHD8, NYAP1, IRF2BP1, SEZ6L2, REPIN1, PLEKHM2, H1-10, KLC2, RP11-603B24.2, FOXP4, GLIS2, TMEM151A, FBXL16, SDF4, JUND, ZNF853, GGN, EEF1A2, DUSP8, UBTD1, PHOX2A, ZNF503, ZNF358, ZFAND3, B3GALT6,
UBXN6, ZNF628, CD81, PIK3R2, MARK4, ATP6V0C, KCNH2, LRRC7, SCAF1, FURIN, NKX6-1, PHC2, ARL8A, MAP7D1, WFS1, MNX1, TMEM129, IRF2BPL, SMIM10L2B, TMEM184B, CXXC5, CLPTM1, SETD1A, PRMT2IP, ZNF777,
CAMK2N2, DGCR2, PANX2, PDX1, RNF187, KCND2, GIT1, FBRS, CHERP, PLPPR2, WIZ, JPH3, AHDC1, LRFN3, ZNRF2P1, PEX14, GNB2, SGTA, ZMIZ1, KNDC1, ZBTB45, SSBP3, BCR, VWA1, HS6ST1,
TMEM240, MRGPRE, ARHGAP36, STRN4, RTN4RL2, BAHD1, FAM171A2, SFRP5, MEF2D, CBX6, KLF16, PRR18, TOLLIP, INS-IGF2, PANK4, PPL, SZRD1, DAGLA, MBOAT7, CHMP4B, LSM14B, LRRC73, VPS37C, GPRIN1, BSG,
PPP6R1, RP11-344E13.1, ZER1, BRSK1, ADCY8, FAM222A, SOX12, TMEM201, PDXP, MAPK8IP1, SH3GL1, CADM4, MMP15, ZFTA, KIAA2013, PHF2, DLGAP4, CLSTN1, RAI1, DVL2, TLE5, ARF1, FAM234A, CTU1, SREBF1,
TLNRD1, EMC10, CUX2, PPP1R3F, CCDC85C, KCNC3, CTXN1, HCN4, CCDC92B, NAT14, CIC, GABRA4, CBARP, HNRNPUL1, SCAMP2, CLDN9, OR8S1, SYNGR3, DNAJC5, DNM1P28, PSKH1, ZNF865, ZBTB4, LPCAT1, BCL9,
SCRT1, VPS37D, INS, PTMS, APLP1, PPP2R1A, SHROOM2, ADGRA1, HNRNPA0, GABRA2, REM2, ZNF775, FBXO41, RAVER1, PRKCSH, MTSS2, NR2F6, UBE2J2, FSTL1, GRIK5, RAB11FIP5, SELENON, NRSN2, SPINDOC, SKI,
AKT1S1, SAFB, UPF1, TMEM222, FIZ1, NHSL3, LAMP1, MLLT1, XKR8, NEURL1, GTF2F1, PCGF2, TBC1D9B, GSK3A, THAP11, FLRT1, ZSWIM9, KHSRP, PPFIA3, SLC29A4, CNP, ZNF446, ZNF579, CNNM3, B4GALT2,
PTBP1, RP11-174O3.1, B3GAT3, PCBP1, NRN1L, SMAD6, NLGN2, LINC00265-2P, PRKACA, DEXI, SMPD1, C19orf81, ZNF837, PRR36, ADGRL1, OR7L1P, ZNF687, TRAF7, PGP, RAB15, PSD, MARCHF9, SREBF2, GNA11, IRF2BP2,
VEGFB, AMPD2, PDIA3, MAST1, PSMD3, BAIAP3, RTN4RL1, PRR7, ZNF804B, LRP3, GRINA, MPP2, MLF2, RNF208, MAZ, ENDOG, NFE2L1, SLC25A22, TMEM121, BX842568.4, THAP4, STOML3, MRS2, GATAD2A, CSNK1D,
REC8, PTPN23, ZNF787, G6PC3, OLFM2, RP11-738O11.13, GABRB1, ECE1, CDH22, CHPF2, CTDNEP1, PPP1R26, KDELR1, ID4, SYT7, CNIH2, HAPLN2, PELI3, KRT19P1, RBM15B, POR, CCAR2, FBXW4, PTPRN, MSI1,
POU3F1, AC005943.2, SCYL1, TSHZ1, ABHD12, TTC36, AC002310.11, MAN2B2, HES4, HIRA, CCDC120, TMEM132A, PRRC2B, ZNF672, NHLH1, ZNF768, RP11-468N14.6, BCAM, BX842568.1, ZNF592, MAPK8IP2, WHRN, INSM1, MTCL3, LEMD2
